GO term: radial spoke
Species: Mus musculus
Database: Gene Ontology annotations
Description: Protein complex that links the outer microtubule doublet of a 9+2 type ciliary or flagellar axoneme with the sheath that surrounds the central pair of microtubules. Composed of a stalk that attaches to each doublet microtubule and a globular structure (spoke head) that projects toward the central pair of microtubules.
Identifier: GO:0001534
Parent terms: is a protein-containing complex; part of axoneme
Child terms with annotated genes: radial spoke head (6); radial spoke stalk (2); radial spoke 1 (4); radial spoke 2 (1); radial spoke 3 (4)
Aspect: cellular component
Evidence codes: IBA biological aspect of ancestor; IDA direct assay; IEA electronic annotation; ISA sequence alignment; ISS sequence or structural similarity; NAS non-traceable author statement

Genes annotated directly (17):
- Cfap119 (cilia and flagella associated protein 119): part of, IDA PMID:37601242
- Cfap206 (cilia and flagella associated protein 206): part of, NAS PMID:36417862; ISS
- Cfap61 (cilia and flagella associated protein 61): part of, ISA PMID:34792097
- Cyb5d1 (cytochrome b5 domain containing 1): part of, NAS PMID:36417862
- Dnajb13 (DnaJ heat shock protein family (Hsp40) member B13): part of, IDA PMID:36417862; NAS PMID:36417862
- Dydc1 (DPY30 domain containing 1): part of, IDA PMID:36417862; NAS PMID:36417862; IBA
- Dynll2 (dynein light chain LC8-type 2): part of, NAS PMID:36417862
- Iqub (IQ motif and ubiquitin domain containing): part of, IDA PMID:36417862; NAS PMID:36417862
- Nme5 (NME/NM23 family member 5): part of, IDA PMID:36417862; NAS PMID:36417862
- Ropn1l (ropporin 1-like): part of, IDA PMID:36417862; NAS PMID:36417862
- Rsph1 (radial spoke head 1 homolog (Chlamydomonas)): part of, IDA PMID:36417862; NAS PMID:36417862
- Rsph14 (radial spoke head homolog 14 (Chlamydomonas)): part of, IDA PMID:36417862; NAS PMID:36417862
- Rsph3a (radial spoke 3A homolog (Chlamydomonas)): part of, NAS PMID:36417862
- Rsph3b (radial spoke 3B homolog (Chlamydomonas)): part of, NAS PMID:36417862
- Rsph4a (radial spoke head 4 homolog A (Chlamydomonas)): part of, NAS PMID:36417862; IEA; ISS
- Rsph6a (radial spoke head 6 homolog A (Chlamydomonas)): part of, IDA PMID:36417862; NAS PMID:36417862; IEA
- Rsph9 (radial spoke head 9 homolog (Chlamydomonas)): part of, IDA PMID:36417862; NAS PMID:36417862

Further genes annotated to more specific terms (1):
- Cfap91 (cilia and flagella associated protein 91)
